# ovarian mucinous neoplasm

Organism: Homo sapiens
Source: Rat Genome Database disease ontology annotations
Evidence codes: IAGP association of genotype and phenotype

An ovary epithelial cancer that is characterized by the presence of mucin.

Genes annotated directly (1):
- PTEN (phosphatase and tensin homolog): IAGP from ClinVar PMID:21720365

Identifier: DOID:6067
Synonyms: malignant ovarian mucinous neoplasm; mucinous tumor of ovary; ovarian mucinous tumor
Parent terms: is a ovary epithelial cancer
